Organism: Homo sapiens
Source: Enrichr library HuBMAP ASCTplusB augmented 2022
Set type: marker genes of a cell type
Resource: https://hubmapconsortium.github.io/ccf-asct-reporter/

Genes (102):
- PPP2CA (protein phosphatase 2 catalytic subunit alpha)
- POLR2M (RNA polymerase II subunit M)
- DCTN4 (dynactin subunit 4)
- FAM117B (family with sequence similarity 117 member B)
- PPP1CB (protein phosphatase 1 catalytic subunit beta)
- RNF146 (ring finger protein 146)
- MED21 (mediator complex subunit 21)
- G3BP2 (G3BP stress granule assembly factor 2)
- APPBP2 (amyloid beta precursor protein binding protein 2)
- GPCPD1 (glycerophosphocholine phosphodiesterase 1)
- PPP4R3B (protein phosphatase 4 regulatory subunit 3B)
- TNKS2 (tankyrase 2)
- SRP9 (signal recognition particle 9)
- FBXL5 (F-box and leucine rich repeat protein 5)
- MARCHF7 (membrane associated ring-CH-type finger 7)
- FAM8A1 (family with sequence similarity 8 member A1)
- BBS10 (Bardet-Biedl syndrome 10)
- GSK3B (glycogen synthase kinase 3 beta)
- ARMC8 (armadillo repeat containing 8)
- SEC24B (SEC24 homolog B, COPII component)
- VPS39 (VPS39 subunit of HOPS complex)
- PDIK1L (PDLIM1 interacting kinase 1 like)
- TRIQK (triple QxxK/R motif containing)
- SELENOI (selenoprotein I)
- HIPK1 (homeodomain interacting protein kinase 1)
- DCP2 (decapping mRNA 2)
- CDKN1B (cyclin dependent kinase inhibitor 1B)
- WDR33 (WD repeat domain 33)
- LAMTOR3 (late endosomal/lysosomal adaptor, MAPK and MTOR activator 3)
- SLC35A5 (solute carrier family 35 member A5)
- ZFP1 (ZFP1 zinc finger protein)
- API5 (apoptosis inhibitor 5)
- PHF10 (PHD finger protein 10)
- PPM1A (protein phosphatase, Mg2+/Mn2+ dependent 1A)
- FOXO3 (forkhead box O3)
- WAC (WW domain containing adaptor with coiled-coil)
- CNOT6 (CCR4-NOT transcription complex subunit 6)
- CUL3 (cullin 3)
- MKRN2 (makorin ring finger protein 2)
- RAB28 (RAB28, member RAS oncogene family)
- SLC25A46 (solute carrier family 25 member 46)
- VPS45 (vacuolar protein sorting 45 homolog)
- CCNG2 (cyclin G2)
- PAFAH1B1 (platelet activating factor acetylhydrolase 1b regulatory subunit 1)
- PCNP (PEST proteolytic signal containing nuclear protein)
- ZFAND5 (zinc finger AN1-type containing 5)
- VTA1 (vesicle trafficking 1)
- PNRC2 (proline rich nuclear receptor coactivator 2)
- SPAST (spastin)
- TMEM167A (transmembrane protein 167A)
- MTMR4 (myotubularin related protein 4)
- ALS2 (alsin Rho guanine nucleotide exchange factor ALS2)
- AFTPH (aftiphilin)
- SIRT1 (sirtuin 1)
- ATP2C1 (ATPase secretory pathway Ca2+ transporting 1)
- IGFBP5 (insulin like growth factor binding protein 5)
- ETNK1 (ethanolamine kinase 1)
- PUM2 (pumilio RNA binding family member 2)
- UBTD2 (ubiquitin domain containing 2)
- GLCE (glucuronic acid epimerase)
- SLC30A9 (solute carrier family 30 member 9)
- GTF2A1 (general transcription factor IIA subunit 1)
- FBXO3 (F-box protein 3)
- RAB5A (RAB5A, member RAS oncogene family)
- HNRNPLL (heterogeneous nuclear ribonucleoprotein L like)
- ATF2 (activating transcription factor 2)
- STX6 (syntaxin 6)
- TOP2B (DNA topoisomerase II beta)
- SOCS5 (suppressor of cytokine signaling 5)
- PAIP2 (poly(A) binding protein interacting protein 2)
- RNF103 (ring finger protein 103)
- FOXJ3 (forkhead box J3)
- TRAK1 (trafficking kinesin protein 1)
- KMT5B (lysine methyltransferase 5B)
- TMEM183A (transmembrane protein 183A)
- RSBN1 (round spermatid basic protein 1)
- MAPK8 (mitogen-activated protein kinase 8)
- CAND1 (cullin associated and neddylation dissociated 1)
- CRKL (CRK like proto-oncogene, adaptor protein)
- RAB18 (RAB18, member RAS oncogene family)
- TADA1 (transcriptional adaptor 1)
- C5orf24 (chromosome 5 open reading frame 24)
- IP6K2 (inositol hexakisphosphate kinase 2)
- FBXL3 (F-box and leucine rich repeat protein 3)
- CCNI (cyclin I)
- FAM168B (family with sequence similarity 168 member B)
- CGGBP1 (CGG triplet repeat binding protein 1)
- SNRK (SNF related kinase)
- UBXN2B (UBX domain protein 2B)
- UBE4A (ubiquitination factor E4A)
- TRAPPC11 (trafficking protein particle complex subunit 11)
- POLR3F (RNA polymerase III subunit F)
- SS18L1 (SS18L1 subunit of BAF chromatin remodeling complex)
- RMND5A (required for meiotic nuclear division 5 homolog A)
- RCHY1 (ring finger and CHY zinc finger domain containing 1)
- NUDT21 (nudix hydrolase 21)
- ATXN7L3B (ataxin 7 like 3B)
- ELMO2 (engulfment and cell motility 2)
- FEM1B (fem-1 homolog B)
- AASDHPPT (aminoadipate-semialdehyde dehydrogenase-phosphopantetheinyl transferase)
- DCK (deoxycytidine kinase)
- ARL6IP1 (ARL6 interacting reticulophagy regulator 1)

Set: Inh L1-3 VIP HSPB6 - Brain
